RNA polymerase I upstream activating factor complex
Aspergillus nidulans FGSC A4, Gene Ontology annotations

A complex required for the transcription of rDNA by RNA polymerase I. In yeast the complex consists of Rrrn5p, Rrn9p, Rrn10p, histones H3 and H4, and Uaf30p.

Identifier: GO:0000500
Synonyms: RNA polymerase I upstream activation factor complex; UAF
Parent terms: is a RNA polymerase I transcription regulator complex
Aspect: cellular component
Evidence codes: IBA biological aspect of ancestor; IEA electronic annotation

Genes annotated directly (3):
- ANIA_00360 (SWIB/MDM2 domain protein): part of, IBA
- ANIA_01842 (uncharacterized protein): part of, IBA
- ANIA_06706 (uncharacterized protein): part of, IBA; IEA
